# uropod

Organism: Mus musculus
Source: Gene Ontology annotations
Aspect: cellular component
Evidence codes: IDA direct assay; IEA electronic annotation; ISO sequence orthology; ISS sequence or structural similarity

A membrane projection with related cytoskeletal components at the trailing edge of a cell in the process of migrating or being activated, found on the opposite side of the cell from the leading edge or immunological synapse, respectively.

Genes annotated directly (14):
- Pip5k1c (phosphatidylinositol-4-phosphate 5-kinase, type 1 gamma): located in, IEA
- Myh9 (myosin, heavy polypeptide 9, non-muscle): located in, IDA (part of CD4-positive, alpha-beta T cell) PMID:15064761; ISO; IEA
- Ezr (ezrin): located in, IDA (part of T cell) PMID:11728336
- Flot1 (flotillin 1): located in, IEA; ISO
- Spn (sialophorin): located in, IDA (part of T cell) PMID:11728336; IDA (part of T cell) PMID:11937524; IDA PMID:21289089; IEA | part of, IDA PMID:24250818
- Icam5 (intercellular adhesion molecule 5, telencephalin): located in, IEA
- Icam2 (intercellular adhesion molecule 2): located in, IDA (part of T cell) PMID:11937524
- Msn (moesin): located in, IDA (part of T cell) PMID:11728336
- Pstpip1 (proline-serine-threonine phosphatase-interacting protein 1): located in, IEA
- Bst1 (bone marrow stromal cell antigen 1): located in, ISO
- Dnm2 (dynamin 2): located in, ISS; IEA; ISO
- Selplg (selectin, platelet (p-selectin) ligand): located in, ISO
- Pip5k1b (phosphatidylinositol-4-phosphate 5-kinase, type 1 beta): located in, IEA; ISO
- Flot2 (flotillin 2): located in, IEA; ISO

Further genes annotated to more specific terms (1):
- Scimp (SLP adaptor and CSK interacting membrane protein)

Identifier: GO:0001931
Synonyms: uropodium
Parent terms: is a plasma membrane bounded cell projection; part of cell trailing edge
Child terms with annotated genes: uropod membrane (2)
